Organism: Homo sapiens
Source: Enrichr library DisGeNET
Set type: genes associated with a disease
Resource: https://www.disgenet.org

Genes (75):
- BECN1 (beclin 1)
- DNAJB1 (DnaJ heat shock protein family (Hsp40) member B1)
- SCA32
- PDIK1L (PDLIM1 interacting kinase 1 like)
- PLA2G6 (phospholipase A2 group VI)
- DNAJB1P1 (DNAJB1 pseudogene 1)
- IVL (involucrin)
- PDYN (prodynorphin)
- PPP1R1B (protein phosphatase 1 regulatory inhibitor subunit 1B)
- NPY (neuropeptide Y)
- SLC22A2 (solute carrier family 22 member 2)
- BAX (BCL2 associated X, apoptosis regulator)
- ATM (ATM serine/threonine kinase)
- CST3 (cystatin C)
- ATN1 (atrophin 1)
- HSP90AA1 (heat shock protein 90 alpha family class A member 1)
- KCNA3 (potassium voltage-gated channel subfamily A member 3)
- ASIC1 (acid sensing ion channel subunit 1)
- SPTBN2 (spectrin beta, non-erythrocytic 2)
- TARDBP (TAR DNA binding protein)
- MARK2 (microtubule affinity regulating kinase 2)
- SOD2 (superoxide dismutase 2)
- TBP (TATA-box binding protein)
- SLC6A3 (solute carrier family 6 member 3)
- MT-ND3 (mitochondrially encoded NADH dehydrogenase 3)
- CAST (calpastatin)
- TTR (transthyretin)
- KITLG (KIT ligand)
- IGFALS (insulin like growth factor binding protein acid labile subunit)
- FUS (FUS DNA/RNA binding protein)
- ATXN7 (ataxin 7)
- PLEKHG4 (pleckstrin homology and RhoGEF domain containing G4)
- TH (tyrosine hydroxylase)
- PLA2G2A (phospholipase A2 group IIA)
- PTPN13 (protein tyrosine phosphatase non-receptor type 13)
- SKP1 (S-phase kinase associated protein 1)
- UBQLN2 (ubiquilin 2)
- PLA2G1B (phospholipase A2 group IB)
- SLC18A2 (solute carrier family 18 member A2)
- EIF4G2 (eukaryotic translation initiation factor 4 gamma 2)
- HTT (huntingtin)
- NFE2L2 (NFE2 like bZIP transcription factor 2)
- ATXN8OS (ATXN8 opposite strand lncRNA)
- FXN (frataxin)
- CDK5 (cyclin dependent kinase 5)
- ATXN3 (ataxin 3)
- OPTN (optineurin)
- HCRT (hypocretin neuropeptide precursor)
- SOD1 (superoxide dismutase 1)
- MMP2 (matrix metallopeptidase 2)
- PRKCD (protein kinase C delta)
- VCP (valosin containing protein)
- LY6E (lymphocyte antigen 6 family member E)
- ATXN2 (ataxin 2)
- CUL1 (cullin 1)
- TNF (tumor necrosis factor)
- UBB (ubiquitin B)
- PNKP (polynucleotide kinase 3'-phosphatase)
- PICK1 (protein interacting with PRKCA 1)
- GFAP (glial fibrillary acidic protein)
- HSPB8 (heat shock protein family B (small) member 8)
- IL1RN (interleukin 1 receptor antagonist)
- ATXN1 (ataxin 1)
- BBC3 (BCL2 binding component 3)
- SERPINA3 (serpin family A member 3)
- AICDA (activation induced cytidine deaminase)
- GEMIN4 (gem nuclear organelle associated protein 4)
- FOXO4 (forkhead box O4)
- AR (androgen receptor)
- TP53 (tumor protein p53)
- HSPA4 (heat shock protein family A (Hsp70) member 4)
- CACNA1A (calcium voltage-gated channel subunit alpha1 A)
- CFDP1 (chromatin remodeling protein CFDP1)
- APOE (apolipoprotein E)
- PSMD2 (proteasome 26S subunit ubiquitin receptor, non-ATPase 2)

Gene list: Machado-Joseph Disease
